Organism: Caenorhabditis elegans
Source: WormBase phenotype annotations

Genes whose perturbation gives this phenotype (7):
- mig-22 (Chondroitin sulfate synthase mig-22): (RNAi) WBPaper00024879
- rib-1 (Exostosin-1 homolog): (allele) WBPaper00031153
- pyr-1 (Glutamine-dependent carbamoyl-phosphate synthase): (allele) WBPaper00031153
- pst-2 (Adenosine 3'-phospho 5'-phosphosulfate transporter 2): (allele) WBPaper00036358
- sqv-5 (Chondroitin sulfate synthase sqv-5;Hexosyltransferase): (RNAi) WBPaper00005868
- pst-1 (Adenosine 3'-phospho 5'-phosphosulfate transporter 1): (allele) WBPaper00035477; (allele) WBPaper00036358
- F12F6.20 (ncRNA): (allele) WBPaper00031153

Phenotype: heparan sulfate biosynthesis variant
Animals exhibit variations in the chemical reactions and pathways resulting in the formation of the heparan sulfate proteoglycan compared to control.
Identifier: WBPhenotype:0001698
Parent terms: is a biosynthesis variant
